Organism: Homo sapiens
Source: Harmonizome dataset DisGeNET Gene-Disease Associations
Set type: disease
Association: gene-disease associations curated from genetic association studies
Measurement: genetic association by data aggregation from genome-wide association and other genetic association studies

Genes (14):
CABP4, CACNA1F, CLOCK, GNAT1, GNB3, GPR179, GRM6, LRIT3, NYX, PDE6B, RHO, SAG, SLC24A1, TRPM1

Set: Cone-Rod Synaptic Disorder, Congenital Nonprogressive
Link: https://www.disgenet.org/browser/0/1/0/C4041558
